Organism: Homo sapiens
Source: Enrichr library BioPlanet 2019
Set type: genes taking part in a curated pathway
Resource: https://tripod.nih.gov/bioplanet/

Genes (60):
HPSE F3 PDGFA PTGES BACE1 LDLR SELE ICAM1 CDKN1B GJA1 ICAM2 TRMT1 TLR4 BMP7 VCAM1 PDGFB MMP9 MFGE8 SREBF2 ACE RUNX2 IL6 DDAH2 SCAP AGER
CLDN5 TLR2 TIMP1 MT-CO2 CCN2 MMP1 ANGPT2 ADIPOQ VEGFA FABP4 FN1 CCL2 ID3 CASP3 MMP7 REN TNFRSF11B HMGCR TGFB1 ID1 EDN1 CYBA TNF BMP4 SERPINE1
RELA ITGA5 IGL TNFSF11 CXCL8 ABCG1 IGF1 ID2 IL1B ITGB1

Gene set: RAGE pathway
